Organism: Mus musculus
Source: miEAA, miRWalk GO mature

microRNAs (20):
mmu-let-7b-5p mmu-miR-16-5p mmu-miR-503-5p mmu-miR-19b-3p mmu-miR-17-5p mmu-miR-34a-5p mmu-miR-181a-1-3p mmu-miR-210-3p mmu-miR-9-5p mmu-miR-449a-5p mmu-miR-223-3p mmu-miR-195a-5p mmu-miR-497a-5p mmu-miR-125b-5p mmu-miR-181a-5p mmu-miR-34c-5p mmu-miR-15a-5p mmu-miR-30e-5p mmu-miR-340-5p mmu-miR-362-5p

microRNA set: GO0048041 focal adhesion assembly
